incisor dental lamina
Mus musculus, Alliance of Genome Resources curated wild-type expression

Identifier: EMAPA:32896
Parent terms: is a dental lamina; part of incisor epithelium
Child terms with annotated genes: lower jaw incisor dental lamina (1); upper jaw incisor dental lamina (2)
Aspect: anatomical structure

Genes expressed here (3):
- Irf6 (interferon regulatory factor 6): (TS22, RNA in situ) PMID:23239958; (TS24, RNA in situ) PMID:23239958
- Map2k1 (mitogen-activated protein kinase kinase 1): (TS22, RNA in situ) PMID:23239958
- Nfkbia (nuclear factor of kappa light polypeptide gene enhancer in B cells inhibitor, alpha): (TS22, RNA in situ) PMID:23239958

Further genes annotated to more specific terms (3):
- Sox2 (SRY (sex determining region Y)-box 2)
- Dusp6 (dual specificity phosphatase 6)
- Pitx2 (paired-like homeodomain transcription factor 2)
